# Disease Susceptibility

Organism: Homo sapiens
Source: Comparative Toxicogenomics Database

Marker or mechanism genes (7):
- CSF3 (colony stimulating factor 3): PMID 20026017
- GSTM1 (glutathione S-transferase mu 1): PMID 16537716, 31569996
- GSTT1 (glutathione S-transferase theta 1): PMID 31569996
- MT-ND6 (mitochondrially encoded NADH dehydrogenase 6): PMID 20130021
- STAT4 (signal transducer and activator of transcription 4): PMID 27444301
- TRPC6 (transient receptor potential cation channel subfamily C member 6): PMID 20130021
- TSPAN12 (tetraspanin 12): PMID 20130021

Identifier: MESH:D004198
